Organism: Xenopus laevis
Source: Alliance of Genome Resources disease annotations
Evidence codes: IEA electronic annotation

Associated genes (1):
- ift80.L (intraflagellar transport 80 L homeolog): implicated via orthology, IEA based on IFT80 (Hsa)

Disease: asphyxiating thoracic dystrophy 2
An asphyxiating thoracic dystrophy that has material basis in homozygous mutation in the IFT80 gene on chromosome 3q25.
Identifier: DOID:0110086
Synonyms: ATD2; short-rib thoracic dysplasia 2 with or without polydactyly; SRTD2
Parent terms: is a asphyxiating thoracic dystrophy; is a autosomal recessive disease
